Organism: Homo sapiens
Source: GenCC gene-disease validity submissions

Genes (1):
- COL2A1 (collagen type II alpha 1 chain): strong (autosomal dominant, Labcorp Genetics (formerly Invitae)) PMID:10729292 PMID:15895462; definitive (autosomal dominant, G2P) PMID:1444917 PMID:1677770

Disease: Stickler syndrome, type I, nonsyndromic ocular
Identifier: MONDO:0012287
